# neurotrophin p75 receptor binding

Organism: Mus musculus
Source: Gene Ontology annotations
Aspect: molecular function
Evidence codes: IEA electronic annotation; IPI physical interaction; ISO sequence orthology; TAS traceable author statement

Binding to a neurotrophin p75 receptor.

Genes annotated directly (6):
- Nradd (neurotrophin receptor associated death domain): enables, ISO
- Ntf3 (neurotrophin 3): enables, TAS PMID:10491653
- Ntf5 (neurotrophin 5): enables, TAS PMID:8873083
- Ntrk1 (neurotrophic tyrosine kinase, receptor, type 1): enables, ISO; IEA
- Zfp110 (zinc finger protein 110): enables, IPI with Ngfr PMID:10545116; IPI with Ngfr PMID:15668238; IEA
- Zfp369 (zinc finger protein 369): enables, IPI with Ngfr PMID:11750124; IEA

Identifier: GO:0005166
Parent terms: is a neurotrophin receptor binding
